DEGs from scRNA Seq from a specific endothelial cluster
Homo sapiens, Enrichr library Enrichr Users Contributed Lists 2020

Set type: gene lists contributed by users
Resource: https://maayanlab.cloud/Enrichr

Genes (515):
AAK1, ABCE1, ABHD17A, ABHD17C, ABHD2, ACAP2, ACER2, ACO2, ACSL5, ACTR1A, ACTR1B, ADAM15, ADAM19, ADAMTS1, ADCY4, ADD3, ADGRL4, ADRB1, AFAP1, AFAP1L1, AHNAK, AHR, AK3, AKAP12, AKAP13,
AKT1, ALDH2, ALKBH5, ANAPC2, ANTXR2, ANXA6, AP1M1, API5, APLNR, ARAP3, ARCN1, ARF3, ARF5, ARF6, ARHGAP18, ARHGAP26, ARHGAP28, ARHGAP29, ARHGDIA, ARHGEF12, ARHGEF2, ARHGEF26, ARHGEF7, ARID1A, ARMC1,
ARMCX4, ARRB1, ARRDC4, AS3MT, ATP1A1, ATP6V1B2, ATP7A, BCAR1, BCL6B, BICD2, BIRC5, BIRC6, BMP2K, BMP6, BPTF, BTBD1, BTBD7, BTG2, BZW1, CADM1, CALCOCO1, CAMK4, CAPN2, CASD1, CBX5,
CCDC47, CCDC85B, CCDC85C, CCND2, CCNI, CCNJL, CCRL2, CCT6A, CD34, CD38, CDC37, CDC42SE2, CDC50A, CDK6, CDKN1A, CDS2, CENPW, CEP68, CHMP1A, CKS1B, CLPTM1L, CLSTN1, CMTM6, CNN2, COPS7A,
COPZ1, CORO2B, COX7A2L, CRIM1, CSDE1, CSNK1E, CSTF2T, CTBP1, CTSC, CTSD, CTTNBP2NL, CXCL12, CYB561, CYB5R3, CYTH3, DBN1, DBNL, DCAF7, DCTN4, DDI2, DDX42, DERL1, DGKH, DHX15, DLD,
DLL4, DNAJC3, DOCK9, DPP4, DUSP6, DYNC1LI1, DYNLT3, EDN1, EDNRB, EEF2K, EFNB1, EID1, EME2, EMP2, ENG, ENTPD1, EOGT, EPHB4, ETS1, EXOC5, F2R, FAAP100, FADS1, FAM124B, FAM181B,
FAT4, FBXO38, FBXW11, FBXW5, FES, FIBIN, FIBP, FLNB, FLT4, FOXP1, FSCN1, GALNT18, GATA2, GATAD1, GATAD2A, GCH1, GDPD1, GDPD5, GFOD2, GIMAP5, GIT2, GJA4, GLP1R, GLTP, GLUD1,
GLUD2, GLYR1, GNA12, GNA14, GNAI3, GNAQ, GOSR2, GPAT4, GPBP1, GRAMD1A, GRAP, GRAPL, GRB2, HACD3, HBP1, HERC1, HEY1, HIF1A, HLX, HMCN1, HMGB2, HNRNPA1, HNRNPA1L2, HNRNPA1L3, HOXA5,
HPCAL1, HSPA9, IFNAR1, IFNGR1, IGF1R, IGFBP4, IMP3, IMPDH1, INCENP, INPP5D, ITGA2, ITGA6, ITM2C, ITPRIPL1, ITPRIPL2, IZUMO1, JAK1, JAM2, KANSL1, KCTD10, KDM5A, KDM5B, KDM6B, KDM7A, KDSR,
KHDRBS1, KIT, LASP1, LATS2, LFNG, LGALS3BP, LIFR, LIMA1, LIMD2, LPL, LRP10, LRRC59, LRRC8A, LRRC8C, LYN, LYPLA1, LYPLA2, M6PR, MAN2B1, MANSC1, MAP3K1, MAP3K11, MAP3K3, MAP4, MAP4K3,
MARCKSL1, MAU2, MCF2L, MCL1, MED25, MEF2A, MEX3C, MFNG, MGLL, MIB1, MLEC, MMP14, MMP15, MSANTD3-TMEFF1, MSRB3, MTA2, MXD4, MXRA7, MYO1B, MYO6, N4BP1, N4BP3, NCK2, NCKAP5, NEDD9,
NEIL3, NKD1, NKIRAS2, NOTCH4, NR1H2, NRARP, NSD1, NTRK2, NUDT16L1, NUDT3, NXPE4, NXT1, OAZ2, PALD1, PALM, PALMD, PBK, PBX1, PCBP1, PCDH1, PCF11, PCSK5, PDCD4, PDCL, PDE3A,
PDE4D, PDLIM1, PDLIM5, PEAR1, PEG13, PEG3, PELI1, PGD, PGLS, PHACTR2, PHF21A, PHF6, PHLDB2, PIK3R3, PITPNC1, PKM, PLAT, PLCG1, PLEKHA2, PLEKHF2, PLEKHG5, PLLP, PLVAP, PNRC1, POFUT2,
POLDIP3, PPM1F, PPP1R12C, PPP1R16B, PPP1R9B, PPP2R1A, PPP2R5C, PPP6R2, PRCP, PREX2, PRKACA, PRKD2, PRKX, PRKY, PRPF8, PRSS12, PSMD6, PTBP1, PTMS, PTPRB, PURB, QRICH1, R3HDM4, RAB12, RAB18,
RAB21, RAB33B, RAB35, RAB5B, RABAC1, RAI14, RALB, RANBP3, RAP2B, RARA, RBCK1, RBM15, RBM26, RBMS2, RC3H1, RCOR1, RGCC, RGS2, RHOB, RHOG, RIC1, RLIM, RNF11, RNF14, RNF144A,
RNF187, RNPEP, RNPEPL1, RPRD2, RRM2, RRN3, RRN3P2, SAR1A, SCN3B, SCP2, SDHA, SEC23IP, SEC63, SECISBP2L, SEMA3G, SERPINH1, SFXN3, SIK1, SIPA1L1, SIPA1L2, SLC25A46, SLC39A1, SLC6A6, SLFN5, SLK,
SMARCA2, SMARCE1, SMIM10L1, SNAP23, SND1, SNN, SNRK, SNRNP200, SNX4, SOX11, SOX17, SOX18, SOX4, SPARCL1, SPATS2, SPC24, SPNS2, SPOP, SPPL3, SRSF3, SRSF6, ST3GAL2, ST6GALNAC3, ST8SIA4, STARD4,
STIM2, STOM, STRN4, STX6, SUCLA2, SURF4, SWAP70, TAF10, TBX3, TCF19, TCF7, TDRD7, TEK, TET3, TGFBR2, TIE1, TK1, TLE1, TM9SF3, TMED4, TMEFF1, TMEM115, TMEM127, TMEM184B, TMEM44,
TMEM50B, TMF1, TMOD3, TMX3, TNPO1, TOP2A, TOP2B, TOX2, TPTEP2-CSNK1E, TRA2A, TRABD, TRAM1, TRIM35, TRIM8, TRIOBP, TSC22D3, TSPAN2, TSPAN6, TSPYL1, TSPYL6, TUG1, TXNDC5, TYSND1, UBA1, UBALD2,
UBE2C, UBE2H, UBL3, UBN1, UBQLN2, UNC45B, UPF1, USHBP1, USP25, USP4, VAMP2, VASP, VCP, VEGFA, VGLL4, VPS35, VPS72, VSIR, WBP2, WDFY3, WDR6, WSB1, YES1, YME1L1, YPEL2,
YTHDC1, YY1, ZBTB38, ZBTB7A, ZC3H11A, ZC3H11B, ZC3HAV1, ZDHHC20, ZDHHC6, ZFP57, ZKSCAN3, ZKSCAN4, ZMIZ1, ZMYND11, ZSCAN26
